Organism: Mus musculus
Source: miEAA, GO Annotations indirect mature

microRNAs (3):
- mmu-miR-24-3p
- mmu-miR-340-5p
- mmu-miR-362-5p

microRNA set: negative regulation of neurotransmitter transport (GO:0051589)
